Organism: Homo sapiens
Source: Harmonizome dataset TargetScan Predicted Nonconserved microRNA Targets
Set type: microRNA
Association: target gene-microRNA associations predicted using nonconserved miRNA seed sequences
Measurement: association by computational motif search

Genes (940):
HSPA4L, ASAH2B, NET1, LRIT1, STMN3, NPY5R, NAPEPLD, EIF3J, FDX1, PAK3, KCNA3, USH2A, BBOX1, C4orf17, EPHA3, CPLX4, GJD3, NANOG, NFKBIA, SLCO1A2, CHRNA9, FNIP1, GORASP1, CCDC82, MRPL15,
KRT10-AS1, SLC7A13, SAMD13, ATG4C, TRIM33, DISC1, ITIH2, NTM, STK17A, TBX22, TMEM255A, COBLL1, SELENOF, PSAT1, GPR160, PSMD8, BMPR1A, TMOD2, INSYN1, KLHL9, ALCAM, MDH1, SRBD1, SULT1B1, LIF,
TEX26, GNAS, ASAH2, HTR2B, SPA17, NVL, GPHN, TNFRSF11B, LIMS1, PLA2R1, SUZ12, MYO5C, SLC22A12, CLEC12B, PRG4, SETX, MCMDC2, DGKE, TSLIG3B, GDPD2, PHB1, ZNF713, APOA5, CHM, MALT1,
ZNF549, NLRP2, RAB22A, PLS3, CTNNA1, CMC4, MSRB1, HSD17B13, CFAP90, TUBE1, MED4, TMSB4XP8, CCDC125, A2ML1, ZNF568, SYPL1, SLC9A9, CNGB3, UBXN8, MAP3K21, PRKACB, EIF5, LACTB2, AKAP7, HSD17B12,
PLAC8, CALN1, DAPP1, PDZD8, FNDC3A, F5, UVRAG, SMYD1, CWF19L1, LRAT, KIF4A, F11R, CRIPT, PPFIA1, ADIPOR2, GLDN, ADGB, SLITRK2, PSAPL1, CPA3, ATP8B4, EVPLL, RIOK2, PTBP3, CD38,
MMP8, CASP8, TECRL, ANKRD10, MAEA, SH2D4A, TRPM1, PCDHB3, LAMP3, TEX29, HDAC8, DSN1, TAP2, TTC39B, TMEM128, SRP19, BRCC3, ZNF347, ZNF605, IRF8, EEA1, SSPN, PARP4, AP5M1, TANC2,
TFRC, LMX1A, CCAR1, MAMDC2, WDR64, PNO1, GOLT1B, WASHC5, GLRB, TSNAX, THRA, COL8A1, SLC48A1, PDPN, VCPKMT, HADH, KIAA0930, CLK4, CTXN3, CTNNAL1, UVSSA, ZNF33B, ZNF33A, RB1CC1, ZCCHC9,
DRAM1, CXCL3, RABGEF1, CD1B, MAST4, DLG1, CCDC141, PRSS37, IQGAP2, LEPR, ATP2C1, REV3L, LILRB2, STK17B, SLCO5A1, AMDHD1, FUT8, MSH4, MAN2A1, MED23, ADH1A, RNF11, ERAP1, NSUN6, ANGEL2,
PCF11, CCSER1, ADH1C, TSEN15, UGT3A1, NTAN1, ZBTB4, ARMCX1, WDR89, SPAG17, ASPH, SULT1C4, RAP1A, CD2AP, TMEM47, MRPS17, HSPA2, DOK6, TNIK, CLOCK, MOB1B, TMEM170A, UNC80, THSD7B, GNAT1,
MDGA2, LRRK2, CCS, FZD10, ALKBH8, PRELID3B, PRPS1, STATH, LONRF1, NPY2R, TCFL5, PCNP, CDK14, ST6GALNAC1, CDC73, ZNF197, PCGF3, ELOVL4, PKN2, RPS6KA5, PANX1, SLC25A32, ZNF585B, BTBD8, TPR,
HIVEP1, ANKRD30B, ZNF280C, PBK, STAG2, LTBP1, PABPC4L, NSD3, MAGEB2, AIFM1, RAI2, PRB1, CCDC15, SPIRE1, SSX2IP, SPO11, DUOX2, AJUBA, CCDC144A, CRPPA, STAT4, RHOQ, OTOA, STMN2, EVA1B,
TICAM2, HHIPL2, DPP8, ARL17A, PLA2G2F, WDR17, CLASP2, RBM4, RAB23, PFDN4, NFX1, DOCK1, RBM39, RANBP10, IGSF5, C19orf12, NT5C2, ADAMTSL4, TMED7-TICAM2, DMD, GLYATL3, FLVCR1, SWT1, GPATCH4, TPMT,
MEGF10, IL6R, CHODL, TAF1A, GATA5, OTOGL, PDP1, UBA3, GNB1, NBEAL1, DEDD2, SORD, GRHL1, LRRC66, DCDC1, GPR22, C8orf76, GK, RIOK3, HPGD, TGM4, RXRG, PPP2R3A, MARCHF3, MFAP5,
WLS, APLF, LTB4R, MICAL2, CGN, TUBAL3, KRTAP4-2, CCL18, LINC03042, VPS4B, SMIM15, PROS1, CSGALNACT2, CLIC4, PLPPR5, RIF1, C15orf32, AKR7A3, MYF6, RIBC1, GGCT, TMPRSS11B, SLC4A8, NKX3-2, PRKCB,
TARS3, NDUFA10, NDUFC2, CALB1, NEGR1, ZFP28, PRB3, ITGA10, PRB2, KLHL31, TRAK1, NARS1, FRAS1, ZMYM4, GLB1, ZNF418, ALDH1L2, DCPH1, HPS4, NIPSNAP3A, AP1S2, PSPH, LMAN1, CNR1, ZNF362,
ANKRD22, CCDC190, PPP1R9A, PLA2G4A, UFL1, FGL2, RNF19A, SLCO3A1, CHN1, CWC25, ACTN2, NHERF1, BTBD7, NAA15, MYCBP2, OLFML2B, FAM161B, SZRD1, PPP4R1, KNOP1, PHKA1, KRTAP4-4, GIPC2, WDR5B, DEFB132,
DYNLT5, GLRA3, TRIL, USP9Y, PCMTD1, PLAG1, MCPH1, TM4SF18, PLEKHA3, OPALIN, CDS1, BFSP1, ZNF555, SLCO1B1, CCDC186, TIAM2, SHC3, ERICH4, CUX2, ATP11C, AKAP5, PDLIM2, KCNC2, ARHGAP21, SLC6A7,
PARP9, LYRM1, PGM2, FRMPD2, DDX60L, MAP4K5, ENPP6, IDNK, TM4SF1, DRD1, DSTYK, BID, ZNF280B, MGAT1, TLL1, ZNF662, KICS2, NDST3, PRTFDC1, GCC1, LACC1, STX12, NXPH3, FMO1, KIF13B,
CUL4A, ACTR8, HCCS, TRIM36, LILRB5, SELENOT, GNAI1, TOMM70, MPPED2, DYNC2I2, COG6, RDX, ULBP2, HCN1, KLF10, ASPN, CTNNB1, SLC33A1, MARCHF5, MISO1, SHROOM4, SMC2, BST1, ZPBP2, GPM6B,
PDIK1L, PPIL2, RHOB, DONSON, ADSS2, CYP7A1, ABCD4, PIK3R1, XK, PCSK5, ENTPD1, ANKFY1, COX6A1, SSB, MC2R, ANKRD50, IL17D, IDI1, CTSK, NRCAM, KRTAP9-9, MAGEL2, MST1R, HOMEZ, FSHR,
EAF1, CTTNBP2NL, AFF1, CCNK, GRPEL2, PDK4, PRSS55, OLFML1, UBE2D3, SOWAHC, EVI2B, CADPS2, PHLDA3, ITPR1, CT62, CHSY3, FYTTD1, SLC9C2, FOXD4L4, KPNA1, C1GALT1C1, TFAP2A, NFKBIZ, THAP12, FOXD4L5,
TTBK2, CYP39A1, ANKRD27, ADI1, PCDH18, DPP10, SH3GLB1, REEP5, DLG2, KIF26A, PKP4, QSER1, CAV2, MAP3K13, CELSR1, IGSF1, CABP4, PRR15, ZNF107, CD302, NBN, DKK3, GPR137C, AFAP1, FAM124B,
TMEM192, SKA2, WWTR1, SYT9, ERLIN2, EMC1, CENPL, DKK1, FKBP5, TSPAN12, ZNF451, DDX20, GOPC, VGLL3, SUMO3, LY75-CD302, EIF4G3, CEP120, SRD5A2, CYSTM1, KLHL28, DCC, PDK1, ING1, TPRG1,
CHD6, GABPB1, LUM, MAN2A2, ATG4A, DNAAF6, TIA1, NRG1, CAPZA1, IPO4, IL22, TFDP2, ASAH1, NUS1, STT3A, CLDN8, TASOR, KCNJ15, SLMAP, ARF6, SMAD1, COL6A3, MACROD2, SYNJ2BP, DDX47,
B3GNT5, AK4, PPIP5K2, HBS1L, IRS2, PRKAR2B, SPMIP4, LOC389831, ZNF558, IFT54, LIN54, RRAS2, FBXO33, GNAQ, FMR1, NCOA5, ALPK2, NEK4, SNTB1, TRAF6, ACBD5, KCTD12, NR4A1, USP51, ZNF596,
RAB3IP, CDRT15L2, KCNA4, SCN4B, CITED2, GGCX, CCDC110, SYNDIG1, ADAMTS3, VEGFC, RIPPLY2, RIT1, H2AZ2, MBTPS1, TARP, ZNF430, ENPP4, ITGA1, NDFIP2, EPCIP, SECISBP2L, AKR1B15, VMP1, ATP6V0A4, GAB1,
ATAD1, GRK5, GUCY1A1, PLPP6, RIN2, CRYZL1, LRRC19, PTPN21, BLOC1S6, STX18, EFCAB14, MARS2, HSH2D, TRMT13, RAB27A, MAGI3, CYP4F3, BZW1, PCDH20, PHF12, RAD51B, VPS13A, AHCTF1, STAM, ANKRD36B,
NIPAL3, AGGF1, CDH10, CD44, ZBTB10, TMPRSS11BNL, LYZ, NEDD9, ZNF146, DIP2A, TSPAN3, SRP14, SIRT1, UFM1, SELENOI, ASCL1, CD1C, TMEM220, SNRPB2, B3GLCT, CACNB4, TMEM218, SIRT4, SLC20A2, CNTNAP3B,
OXNAD1, GATAD2B, MTTP, NBEA, PNMA2, SIGLEC8, ANXA2, MMACHC, DDX5, PPP5D1P, ZNF268, USP13, SGO1, SMC1B, SLC26A4, PKLR, RNF212, MAPRE1, INSIG1, SKIDA1, COLEC10, INTS3, AGFG2, SLC66A1LP, UBE2G1,
MREG, CT47A10, TMX4, SLC15A1, BPHL, CT47A8, CT47A9, CT47A1, SFRP1, NCKAP5, SNAPC3, ZNF816, TMEM232, NFIB, SKI, HSCB, STXBP6, ANKRD18A, HELQ, EDEM3, EPM2A, HACD1, CT47A2, CT47A3, CT47A4,
MKX, TONSL, RPEL1, C6, ANKDD1A, CNIH1, MBTPS2, NWD2, SH3RF1, OR51E2, CFAP57, ARPP21, FAM221A, FMN2, CT47A7, PDE10A, MSANTD3, CT47A11, TRPC5OS, PYROXD1, GRIPAP1, NEMF, SYT1, VSIG1, EPB41L2,
ZNF440, PRDM16, NR2E1, CT47A6, MCF2, THAP9, FAM8A1, NTRK2, CT47A5, TMEM182, SLC5A1, ERMN, NOP14, WDR36, CBFA2T3, ANGPT1, LAPTM5, HORMAD2, IRAK4, ZC3H14, FBXO30, EPB41L4A, YTHDC2, TRMT10C, SEPHS2,
RAB27B, ICA1L, SP110, SLC35E3, IGFL1, CERS2, BTN2A1, RGS1, ZNF493, GPAM, ERG, GIMAP6, AHDC1, FRMD4B, CTBS, LIPA, MTERF3, APRG1, TMPRSS4, ZNF320, PCSK2, PHC1, MYO5A, MEGF6, OMG,
PLG, MIMS2, GRHL3, PTPN14, NEK7, MTAP, CA13, CATSPERT, BLOC1S2, ARL14, IGIP, RNGTT, C2orf80, ADHFE1, NDRG3, SEM1, GLRA4, CNNM1, PARP8, ALKBH1, SNX25, MLPH, FRMPD4, GTF3C4, ATP8A1,
ZNF331, ASF1A, COL5A1, PTPRC, TMPRSS12, PXT1, TMEM38B, CLDN6, BAZ2B, PDGFA, MARCHF1, ZNF22, MITF, SLAMF6, BKGD, TMEM35B, AIG1, CAMSAP1, LRP1B, ALDH5A1, DYNLT2, NLGN1, PPP4C, ACSBG1, KCTD6,
LCP2, THAP3, SRPRA, GABRB2, ZSWIM2, S100A14, H2BC21, ZNF22-AS1, APIP, MAGEE1, KPNA3, DUSP10, ENPP1, CCNDBP1, TMEM129, ZNF346, IPCEF1, FSTL5, CEP162, FIBIN, PRSS35, MET, MED7, B4GALT6, DENND4C,
TRIM38, CAMSAP2, NUAK2, FIGN, PIGW, RNFT1, CCDC90B, CYSLTR2, MAT2B, BRAP, NCOA3, ARL4A, TBCCD1, F13B, FUT2, KGD4, ORAI2, RP2, TNFSF10, CHCHD7, SIGLEC11, RASGRF1, NDUFA1, TLR5, DUSP5,
PRXL2C, LTAP1, AKAP19, TXNIP, DNAJC3, DENND1B, PLCB4, HSPE1-MOB4, MOB4, AASS, MASP1, IPO7, LSAMP, TMEM179, TENT5D

Gene set: hsa-miR-579
microRNA 579. microRNAs (miRNAs) are short (20-24 nt) non-coding RNAs that are involved in post-transcriptional regulation of gene expression in multicellular organisms by affecting both the stability and translation of mRNAs. miRNAs are transcribed by RNA polymerase II as part of capped and polyadenylated primary transcripts (pri-miRNAs) that can be either protein-coding or non-coding. The primary transcript is cleaved by the Drosha ribonuclease III enzyme to produce an approximately 70-nt stem-loop precursor miRNA (pre-miRNA), which is further cleaved by the cytoplasmic Dicer ribonuclease to generate the mature miRNA and antisense miRNA star (miRNA*) products. The mature miRNA is incorporated into a RNA-induced silencing complex (RISC), which recognizes target mRNAs through imperfect base pairing with the miRNA and most commonly results in translational inhibition or destabilization of the target mRNA. The RefSeq represents the predicted microRNA stem-loop. [provided by RefSeq, Sep 2009] (NCBI Entrez Gene Database, 693164)
Link: http://www.targetscan.org/cgi-bin/targetscan/vert_70/targetscan.cgi?mirg=hsa-miR-579
